phosphatidylglycerophosphatase activity
Danio rerio, Gene Ontology annotations

Catalysis of the reaction: phosphatidylglycerophosphate + H2O = phosphatidylglycerol + phosphate.

Identifier: GO:0008962
Parent terms: is a phosphatase activity
Aspect: molecular function
Evidence codes: IBA biological aspect of ancestor; IEA electronic annotation

Genes annotated directly (1):
- ptpmt1 (protein tyrosine phosphatase mitochondrial 1): enables, IEA; IBA
